# Arteries

Organism: Homo sapiens
Source: miEAA, miRWalk Organs mature

microRNAs (9):
hsa-miR-1-3p hsa-miR-155-5p hsa-miR-195-5p hsa-miR-204-5p hsa-miR-21-5p hsa-miR-221-3p hsa-miR-222-3p hsa-miR-31-5p hsa-miR-616-3p
